Organism: Homo sapiens
Source: Harmonizome dataset Pathway Commons Protein-Protein Interactions
Set type: interacting protein
Association: protein-protein associations from low-throughput or high-throughput protein-protein interaction data
Measurement: association by data aggregation

Genes (4):
- AGT (angiotensinogen)
- CA2 (carbonic anhydrase 2)
- PDZK1 (PDZ domain containing 1)
- UBC (ubiquitin C)

Gene set: SLC26A6
solute carrier family 26 (anion exchanger), member 6. This gene belongs to the solute carrier 26 family, whose members encode anion transporter proteins. This particular family member encodes a protein involved in transporting chloride, oxalate, sulfate and bicarbonate. Alternatively spliced transcript variants encoding distinct isoforms have been described. [provided by RefSeq, Aug 2013] (NCBI Entrez Gene Database, 65010)
Link: http://www.ncbi.nlm.nih.gov/gene/65010
